Disease: congenital symmetric circumferential skin creases 2
Species: Danio rerio
Database: Alliance of Genome Resources disease annotations
Description: A multiple benign circumferential skin creases on limbs characterized by folding of excess skin, which leads to ringed creases, primarily of the limbs, intellectual disability, cleft palate, and dysmorphic features that has material basis in heterozygous mutation in the MAPRE2 gene on chromosome 18q12.1-q12.2.
Identifier: DOID:0112243
Synonyms: CSCSC2; MAPRE2-related condition
Parent terms: is a autosomal dominant disease; is a multiple benign circumferential skin creases on limbs
Evidence codes: IEA electronic annotation

Associated genes (1):
- mapre2 (microtubule-associated protein, RP/EB family, member 2): implicated via orthology, IEA based on MAPRE2 (Hsa)
